Set: ZBTB47 human tf ARCHS4 coexpression
Species: Homo sapiens
Database: Enrichr library ARCHS4 TFs Coexp
Set type: genes whose expression correlates most with the named gene across public RNA-seq samples
Resource: http://amp.pharm.mssm.edu/archs4

Genes (299):
AKAP1, SMPX, AMPD1, KIF2B, MROH5, MYBPC2, RP11-114H24.2, MYF6, SLC6A10P, PDLIM3, CKM, DVL1, FAM238B, CMYA5, CCDC9, MAP4, SVIL, DCAF6, TESK1, CRYAB, GOLGA6L7, TPM2, RP11-613H2.1, MYH7, CFAP144P1,
TMEM38A, SPATA31C2, CAPN3, MYOZ1, DRICH1, RP11-1379J22.7, RP11-266L9.3, ASB10, GOLGA6L22, CCDC185, SGCA, CORO6, PGAM2, RPL3L, TSSK6, MAP7D1, CAMTA2, LRRC14B, RP11-457D20.2, TBC1D3B, MYO18B, DUSP21, ADPRHL1, TBC1D28, ACTA1,
TSSK1B, C21orf140, FNDC8, DYRK1B, NFE2L1, CAND2, RP11-294C11.11, NT5C1A, MYOZ2, TXNDC2, SPATA31D4, SMTNL1, SCN4A, RTP5, COQ8A, TRIM54, RP11-566K19.5, SPACA4, C20orf141, TNNT1, FABP3, DNAJB8, SPATA31C1, SORBS3, DAAM2,
HOMER2P1, MYO18A, ACTN2, UBL4B, SNTA1, ZNF513, SPATA31D5P, APOBEC2, TMOD4, GPD1L, TSKS, TNNC1, MYOM1, FBXW5, FITM1, BIN1, SPATA3, FHL1, ASB2, AP2A1, VN1R32P, CASQ2, TNP1, JPH2, RNF151,
GARIN5B, RAB11FIP5, RP11-486O13.5, HLA-F, UNC45B, LRRC20, C10orf62, FHL3, RP13-254B10.1, PEBP4, TRDN, TMEM191C, PACSIN3, CST13P, PPP1R2C, ANKRD23, MYOM3, ACKR5, PLPP7, VGLL2, AC130709.1, SPATC1, FYCO1, ACTL7B, ART1,
CCDC63, GOLGA6L5P, MYH2, TEX44, HHATL, RP11-798K23.3, CACNA1S, SLC25A4, C16orf82, ZDHHC19, CSRP3, RP11-483E23.2, CA3, TTLL8, RP11-24M17.5, MYL3, SPATA31F1, TRIM17, HOMER2P2, MYL2, SYNPO2L, GOLGA6L6, NRAP, TNP2, HJV,
PTP4A3, RP11-1023L17.2, SPPL2C, GOLGA6L10, GTF2IP20, SPEG, SPATA31A1, STPG3, HSPB6, SRRM5, PERM1, TXLNB, EVX2, FXYD1, STYXL2, HSPB8, TOM1L2, SPATA31E1, SPEM2, SLN, DES, UCP3, RP11-404K5.2, SLFNL1, CCDC196,
CBY2, S100A1, MYLK2, GARIN3, ALPK3, TCAP, OR2H1, AL121578.7, KCNJ12, MFN2, SHISA4, PRKAG3, HDAC11, TMEM191B, CALR3, PCSK4, RP11-98J23.1, KIF1C, C3orf22, DUSP29, PPP1R3C, CIMAP1D, NFIC, PRR30, SMKR1,
ZCCHC24, UBQLN3, TRIM63, AC005077.14, LDB3, TNNI2, SAMD4A, RYR1, GARIN1B, RP11-91K8.4, DHRS7C, STAC3, GIGYF2, SCN1B, ATP2A2, SMTNL2, CASQ1, H1-7, ACTRT2, TMEM191A, DUSP13B, SYPL2, TP53INP2, KLHL40, HRC,
BPIFA3, ADSS1, MB, ASB12, SOX30, TNNT3, GARIN4, OGDH, TRIM42, ENO3, CCDC188, KLHL38, LRRC39, ATP2A1, TSSK2, OXCT2P1, RP11-402G3.5, MYADML2, MYBPC1, MYPN, LMOD2, MYOT, TBC1D3G, GARIN6, C10orf71,
MTRNR2L11, SPEM1, ELOA2, SMCO1, FLNC, FBXO40, RP11-104H15.12, RP11-100G15.12, C11orf42, SMYD1, GOLGA6L17P, GOLGA6L3P, PDE4DIP, PRM3, CTB-134H23.2, TBC1D3P1, PRKACA, GOLGA6D, ZMYND15, ADAM6, CH507-42P11.2, OBSCN, MYOM2, ZSWIM9, TMCO5B,
CKMT2, GTF2IP12, MYH7B, TBATA, NDRG2, SYNPO, NFIX, DMPK, GOLGA6C, RP11-578F21.4, THRA, GOLGA6L2, RP11-384K6.6, HSPB7, PYGM, SRL, FAM187B, COX6A2, U51561.1, TNNC2, COX7A1, MTSS2, XIRP1, GOLGA2P6
